ZNF598 (zinc finger protein 598, E3 ubiquitin ligase)
Homo sapiens, ChEA3 tissue library, liver

Content: genes co-expressed with the factor in samples of this tissue

Co-expressed genes (300):
CAPN15, MAP3K10, TRAF7, DVL1, INTS1, SCAF1, CACTIN, FBRSL1, CLCN7, ZNF865, UPF1, ZNF628, ZNF282, SETD1A, AGAP3, ZNF787, GMEB2, SNAPC4, NOC2L, REPIN1, SART1, CHERP, CIC, BAG6, PCNX3,
VARS1, ARHGDIA, MAP2K7, PLEKHM2, AXIN1, SBNO2, PTPN23, FBRS, LONP1, U2AF2, DNAAF5, DCAF15, MTA1, XAB2, E4F1, NDOR1, PPP1R37, SH3GL1, CSNK1G2, AP5Z1, TELO2, WIZ, TAF6, IRAK1, SCRIB,
ANAPC2, POLRMT, CEP170B, GSK3A, RAVER1, ZNF777, DDX54, PPP6R1, APC2, NACC1, CIZ1, PRPF19, SBF1, ZNF316, RPS6KA4, RAB35, SLC4A2, PNPLA6, DHX37, HCFC1, NELFB, CENPB, RFX1, BICRA, INPP5E,
PITPNM1, SF3A2, PKN1, TBL3, FBXL19, KHSRP, TBC1D10B, ZNF579, CEP131, ATP13A1, ENTR1, HSF1, MED25, TECPR1, GLIS2, MAP2K2, ZMIZ2, ATXN2L, SIX5, TSC2, ZNF213, DGKZ, MED26, PLEC, MLLT1,
REXO1, PTBP1, SAMD4B, RP11-958N24.1, NCKAP5L, UNKL, NSMF, KLC2, DHX30, CABIN1, KLF16, TAOK2, BTBD2, TRIM28, RNF44, TMEM201, ABHD16B, TNRC18, TMEM259, PDAP1, PHRF1, USP19, TEPSIN, BOP1, GATAD2A,
ULK1, NCOR2, PPP1R12C, IRF2BP1, BRF1, MED22, OGFR, UBALD2, PAK4, CRTC1, AP1B1, OGDH, DDX49, DHX34, RAB40C, KIAA0930, SYMPK, PIAS4, RHOT2, DNAJC5, TPRN, SRM, SIRT6, ATAD3A, ZSWIM9,
WDR24, MAP1S, DHX38, STRN4, NOL6, SETD1B, ABCA2, RNF40, RAPGEF1, PKD1, PLCB3, ADRM1, ZMYND19, ESS2, RPTOR, SLC12A9, GNB2, NPLOC4, CHTF18, CSK, NCLN, SACK1H, FLYWCH1, MEN1, HNRNPUL1,
TMEM250, EDC4, MAP3K11, IER5L, ESRRA, MAFG, EPN1, ZDHHC8, LRWD1, PRRC2A, TRMT61A, SENP3, INTS11, INF2, RECQL4, EIF3B, CPSF1, ATAD3B, RNF126, CC2D1A, DENND4B, VPS18, GAK, CARM1, PIEZO1,
DOT1L, MYBBP1A, CCDC9, RBM42, ARHGAP39, ZNF142, DAZAP1, BCL9L, ERF, MBD3, CCDC97, ANO8, PRMT2IP, DOHH, FIZ1, PKD1P1, DMPK, ATG2A, PPP1R14B, TONSL, DUS3L, TRAPPC14, SAMD1, SAPCD2, BRAT1,
ZFPM1, CDK11B, RTEL1, HMGXB3, PLOD3, TYK2, CAPN10, ABCD1, QSOX2, ELL, FBXO46, AP2A1, PKN3, TOR4A, PPP1R26, ZSWIM4, CTDP1, PPP1R9B, CRTC2, KLHL17, ATF6B, PLXND1, RP11-1212A22.1, RNF31, USF2,
PACS2, CAD, XRCC3, SEC24C, TSC22D4, FAAP100, TPCN1, SGTA, PPAN-P2RY11, ABHD8, FOXK2, IPO4, ZNF319, MAP7D1, TFE3, CLASRP, EVI5L, MYPOP, FBXW5, EIF4G1, PIP5K1C, DHX16, CARD10, NRARP, ZNF335,
PSMD3, ZNF707, SH2B2, TRMT1, MED24, WHRN, INPPL1, MARK2, NCDN, MGRN1, PKD1P6, SNRNP200, MFSD12, DAB2IP, EHMT2, FLII, INO80B, SSBP4, POLD1, DUSP7, RBM10, PGAP6, LRFN4, ZNF219, NECTIN1
